Organism: Gallus gallus
Source: Gene Ontology annotations
Aspect: molecular function
Further genes annotated only to more specific terms: 1429
Evidence codes: IBA biological aspect of ancestor; IEA electronic annotation; ISS sequence or structural similarity

Genes annotated directly (4):
- HMGCL (3-hydroxymethyl-3-methylglutaryl-CoA lyase): enables, ISS
- MT4 (metallothionein 4): enables, IEA; IBA
- RAG1 (recombination activating 1): enables, IEA; ISS
- MT3 (metallothionein 3): enables, IEA; IBA

Genes annotated directly: enables, IEA (360):
ZC3H15, NPEPL1, RC3H2, GART, PLEKHF1, RNF220, RNF10, UQCRC2, IDE, ZNF711, DRG2, PPM1F, COX5A, WDFY1, MBNL2, MELTF, SOD3, SUCLA2, PDE3A, PPM1B, GNAT1, KDM3A, XDH, RBM22, JMJD6,
ERMAP, ATP7A, A0A8V0YLS9, NUDT2, POLL, TGFBR2L, SXPH, ZC3H11A, CISD1, WDFY3, SRR, ZC3H13, GNS, ENPP2, NUDT15, GNAI1, RNF113B, KDM6A, PARN, GNAS, B4GALT2, KDM4A, GTPBP10, FGD3, PDP2,
RIOX1, ANTXR2, HAAO, NUDT8, PDE9A, ZFYVE9, KDM5B, GTPBP4, ENDOG, PAPOLG, POSTN, MKRN2, ENPP3, CBL, GLO1, ZC3H6, RUFY1, MBNL1, ACO2, MUT, CDKAL1, DTX2, TYW5, NUDT3, CAD,
GNAI3, LMAN2, NSF, B4GALTL, POLB, NUP42, ZC3H4, NUDT14, DPH3P1, AOX2, MTMR3, MINA, PDE7B, ENPP1, CYB561, CBLB, LAP3, CYB5B, ZFYVE19, RIOK3, PHLPP1, RIMKLB, PEX2, FBP1, DUS3L,
ARMC1, GNAL, OPTN, A0A8V0YFT4, NRP2, TDO2, METAP1D, MUTYH, KDM2A, ACACA, NRP1, IMPDH2, FGD6, PDE5A, RSAD2, PHF2, RAD50, ZFYVE1, ACLY, A0A8V0ZHM1, PPM1J, METAP1, A0A8V0YBS9, METAP2, SNN,
U2AF1, TOE1, PPM1H, DPEP2, MGRN1, RNF5, TGFBR2, HGS, PPM1L, MIPEP, PITRM1, BIRC6, MOCS1, PLEKHF2, GNA11, ATP13A5, TF, BIRC2, MTR, PCLO, PPM1M, EXOG, ZRSR2, ATP13A4, NLN,
ZGPAT, CARNS1, MIB1, RBSN, HMOX2, A0A8V0YH32, HECTD1, NUDT9, TYW1, CDK5RAP1, LIAS, ZFP36L2, A0A8V0YHH5, KDM4B, MKRN4P, PDE8A, PMPCB, GTPBP8, JMJD7, NUDT4, MIB2, KDM8, LOC768589, PRDM1, ZFX,
NUDT21, IDI1, ILKAP, PHLPP2, NOB1, PIKFYVE, HERC2, PITPNM1, SMAP1, TRABD2B, GNAZ, ACACB, RNF213, A0A8V0YNQ4, PRIM2, GTPBP6, CISD2, TRMT13, ZFYVE27, ENDOUL, ANTXR1, A0A8V0XM97, GNAT3, UNK, FYCO1,
UPF1, NRDC, A0A8V1AMD1, PMPCA, RTEL1, A0A8V0YJ04, ZC3H12C, MBNL3, TAB1, ZFYVE28B, ZC3H12D, ITPK1, ARG2, TRMT44, ZFYVE26, PDE6B, DDHD2, ZC3H12A, RNF175, PDE1B, JMJD1C, PPM1G, B4GALT6, B4GALT7, SH3RF1,
WDFY2, KDM5A, PDE11A, CCS, KDM3B, RBM27, ZC3H7A, GNAT2, RNF157, IDO2, PDE10A, ARIH1, PITPNM2, KDM7A, PDE6C, ESYT1, DHX57, ZFP36L1, CCDC170, RC3H1, PDE4C, NT5E, RUFY2, NUDT13, GTF2H3,
GARTL, PCCA, TRAF2, APIP, PP2D1, NUDT12, TIPARP, DCP2, EEA1, ENDOU, PRDM12, LNX1, UQCRC1, PITPNM3, A0A8V0XG24, A0A8V1A4J6, ATP7B, BIRC7, RPAP2, ALOX15B, B4GALT4, BIRC5, GNAQ, PDE7A, JMJD4,
MTMR4, CPS1, EXO1, HELZ, SOD1, SEC23IP, ZC3H14, FGD4, FAH, SUCLG2, ZFYVE28A, ENDOD1, DNA2, B4GALT5, RFNG, CYTB, ZFYVE21, CPSF3, PDE4B, DTX1, PPM1A, ZMAT5, PPM1K, DPEP1, ZC3H12B,
K123, AGMAT, RBM26, B4GALT3, RNF20, GNA14, RSAD1, KDM2B, GTPBP3, CNOT4, ZC3H18, PPM1D, LIPE, HSPBAP1, ADHFE1, NSMCE1, PDE3B, AOX1, GNA12, HDHD3, KDM4C, THOP1, HELZ2, MCCC1, NUDT5,
PARP12, UNKL, DRG1, CYB561A3, PDE1A, CYBRD1, GNAO1, ZC3H3, ZFYVE16, ZMPSTE24, DDHD1, TRABD2A, FGD5, A0A8V1A7M6, ALOX5, NUDT1, MTG2, TRAF1, PDP1, PDE8B, ANKFY1, NUDT7, PPM1E, Lnx2b, TRPM2,
SOD2, BIRC8, LMAN2L, PDE4D, ZAP1, CPSF4, BSN, PPTC7, TOPORS, GNA13

GO term: metal ion binding
Binding to a metal ion.
Identifier: GO:0046872
Synonyms: metal binding
Parent terms: is a cation binding
Child terms with annotated genes: magnesium ion binding (197); calcium ion binding (540); alkali metal ion binding (11); lead ion binding (1); transition metal ion binding (846)
